neurodevelopmental disorder with regression, abnormal movements, loss of speech, and seizures
Rattus norvegicus, Alliance of Genome Resources disease annotations

A neurodegenerative disease that is characterized by neurodevelopmental regression that became apparent between 2 and 10 years of age after normal early development in most patients, although a few had mild early delays and that has material basis in heterozygous mutation in the IRF2BPL gene on chromosome 14q24.

Identifier: DOID:0081327
Synonyms: NEDAMSS
Parent terms: is a neurodegenerative disease; is a epilepsy; is a Neurodevelopmental Disorders
Evidence codes: IEA electronic annotation

Associated genes (3):
- Irf2bp1 (interferon regulatory factor 2 binding protein 1): implicated via orthology, IEA based on Pits (Dme)
- Irf2bp2 (interferon regulatory factor 2 binding protein 2): implicated via orthology, IEA based on Pits (Dme)
- Irf2bpl (interferon regulatory factor 2 binding protein-like): implicated via orthology, IEA based on IRF2BPL (Hsa), Pits (Dme)
